neurodevelopmental disorder with dysmorphic facies and distal limb anomalies
Rattus norvegicus, Alliance of Genome Resources disease annotations

An autosomal dominant intellectual developmental disorder characterized by developmental delay, intellectual disability, speech delay, postnatal microcephaly, and dysmorphic features that has material basis in heterozygous mutation in the BPTF gene on chromosome 17q24.2.

Identifier: DOID:0070514
Synonyms: NEDDFL
Parent terms: is a autosomal dominant intellectual developmental disorder
Evidence codes: IEA electronic annotation

Associated genes (1):
- Bptf (bromodomain PHD finger transcription factor): implicated via orthology, IEA based on BPTF (Hsa), Bptf (Mmu)
